Organism: Xenopus tropicalis
Source: Alliance of Genome Resources disease annotations
Evidence codes: IEA electronic annotation

Associated genes (1):
- myo1e (myosin IE, gene 1): implicated via orthology, IEA based on MYO1E (Hsa)

Disease: focal segmental glomerulosclerosis 6
A focal segmental glomerulosclerosis that has material basis in an autosomal recessive mutation of the MYO1E gene on chromosome 15q22.2.
Identifier: DOID:0111131
Synonyms: FSGS6; MYO1E-RELATED CONDITION
Parent terms: is a autosomal recessive disease; is a focal segmental glomerulosclerosis
